Disease: X-linked chondrodysplasia punctata 1
Species: Mus musculus
Database: Rat Genome Database disease ontology annotations
Description: A chondrodysplasia punctata that is characterized by maxillary hypoplasia, stippled chondrodystrophy, flat nasal tip and short columella, and that has material basis in a mutation in the ARSE gene on chromosome Xp22.
Identifier: DOID:0060292
Synonyms: ARSE-RELATED DISORDERS; ARSL-RELATED DISORDER; arylsulfatase E deficiency; Brachytelephalangic Chondrodysplasia Punctata; CDPX1; chondrodystrophia calcificans congenita
Parent terms: is a X-linked recessive disease; is a chondrodysplasia punctata
Evidence codes: IAGP association of genotype and phenotype

Genes annotated directly (2):
- Nsdhl (NAD(P) dependent steroid dehydrogenase-like): IAGP from MouseDO
- Ebp (EBP cholestenol delta-isomerase): IAGP from MouseDO
